Dipodomys ordii: curated Gene Ontology annotations
Source: UniProt-GOA
Evidence codes: ISS sequence or structural similarity

extracellular region (cellular component, GO:0005576)
- Apoa1 (Apolipoprotein A-I): located in, ISS

mitochondrial inner membrane (cellular component, GO:0005743)
- MT-CYB (Cytochrome b): located in, ISS

protein homodimerization activity (molecular function, GO:0042803)
- Apoa1: enables, ISS
